# cataract 39 multiple types

Organism: Homo sapiens
Source: GenCC gene-disease validity submissions

Genes (1):
- CRYGB (crystallin gamma B): limited (autosomal dominant, Labcorp Genetics (formerly Invitae)) PMID:21941057 PMID:23288985; limited (autosomal dominant, G2P) PMID:23288985

Identifier: MONDO:0014075
